immunodeficiency 101
Danio rerio, Alliance of Genome Resources disease annotations

A primary immunodeficiency disease that is characterized by reactivation of varicella zoster virus (VZV) infection in adulthood after primary childhood infection with VZV and that has material basis in heterozygous mutation in the POLR3F gene on chromosome 20p11.

Identifier: DOID:0061071
Synonyms: IMD101; immunodeficiency 101 varicella zoster virus-specific
Parent terms: is a autosomal dominant disease; is a primary immunodeficiency disease
Evidence codes: IEA electronic annotation

Associated genes (1):
- polr3f (polymerase (RNA) III (DNA directed) polypeptide F): implicated via orthology, IEA based on POLR3F (Hsa)
